mitochondrial translational elongation
Danio rerio, Gene Ontology annotations

The successive addition of amino acid residues to a nascent polypeptide chain during protein biosynthesis in a mitochondrion.

Identifier: GO:0070125
Synonyms: mitochondrial translation elongation
Parent terms: is a translational elongation; part of mitochondrial translation
Child terms with annotated genes: rescue of stalled mitochondrial ribosome (1)
Aspect: biological process
Evidence codes: IBA biological aspect of ancestor; IEA electronic annotation; ISS sequence or structural similarity

Genes annotated directly (3):
- gfm1 (G elongation factor, mitochondrial 1): involved in, ISS; IBA; IEA
- mrpl44 (mitochondrial ribosomal protein L44): involved in, IBA
- tsfm (Ts translation elongation factor, mitochondrial): involved in, IBA

Further genes annotated to more specific terms (1):
- mtrfr (mitochondrial translation release factor in rescue)
